Organism: Homo sapiens
Source: TFLink, small-scale evidence

Targets (13):
- AKT1 (AKT serine/threonine kinase 1): inferred by curator [TRRUST]; PMID 29087512, 15888491
- AMHR2 (anti-Mullerian hormone receptor type 2): inferred by curator [TRRUST]; PMID 29087512, 12724325
- BIRC5 (baculoviral IAP repeat containing 5): chromatin immunoprecipitation assay, inferred by curator [GTRD, TRRUST]; PMID 29087512, 27924024, 11751382
- DLG1 (discs large MAGUK scaffold protein 1): inferred by curator [TRRUST]; PMID 29087512, 21858148
- DNMT1 (DNA methyltransferase 1): chromatin immunoprecipitation assay, inferred by curator [GTRD, TRRUST]; PMID 27924024, 29087512, 12538344
- F8 (coagulation factor VIII): inferred by curator [TRRUST]; PMID 29087512, 12010799
- KLF4 (KLF transcription factor 4): chromatin immunoprecipitation assay, inferred by curator [GTRD, TRRUST]; PMID 29087512, 27924024, 12387883
- MYC (MYC proto-oncogene, bHLH transcription factor): chromatin immunoprecipitation assay, inferred by curator [GTRD, TRRUST]; PMID 16510874, 29087512, 27924024
- NANOS2 (nanos C2HC-type zinc finger 2): inferred by curator [TRRUST]; PMID 29087512, 11935128
- NOS2 (nitric oxide synthase 2): inferred by curator [TRRUST]; PMID 29087512, 11935128
- ODC1 (ornithine decarboxylase 1): inferred by curator [TRRUST]; PMID 12112318, 29087512
- PTGS2 (prostaglandin-endoperoxide synthase 2): inferred by curator [TRRUST]; PMID 29087512, 11396184, 10772828, 12566320
- SGK1 (serum/glucocorticoid regulated kinase 1): inferred by curator [TRRUST]; PMID 18487207, 29087512

Transcription factor: APC (APC regulator of Wnt signaling pathway)
